Organism: Homo sapiens
Source: Enrichr library PheWeb 2019
Set type: genes mapped to variants associated with a trait
Resource: http://pheweb.sph.umich.edu/

Genes (20):
SYK, LY75-CD302, PRIM2, LY75, DCX, RNF32-DT, KCTD8, CDH13, SOX4, SFXN1, AQP4, CAPN6, KIF20B, ACSM4, MEF2C, VSTM1, C2CD3, SUCLA2, SORCS1, ZNF800

Set: Perforation of tympanic membrane
